# positive regulation of maintenance of mitotic sister chromatid cohesion

Organism: Macaca mulatta
Source: Gene Ontology annotations
Aspect: biological process
Evidence codes: IEA electronic annotation

Any process that increases the extent to which the association between sister chromatids of a replicated chromosome is maintained during a mitotic cell cycle.

Genes annotated directly: involved in, IEA (4):
- SLF2 (SMC5-SMC6 complex localization factor 2)
- SLF1 (SMC5-SMC6 complex localization factor 1)
- NSMCE2 (NSE2 (MMS21) homolog, SMC5-SMC6 complex SUMO ligase)
- MACROH2A1 (macroH2A.1 histone)

Further genes annotated to more specific terms (1):
BUB1

Identifier: GO:0034184
Parent terms: is a positive regulation of maintenance of sister chromatid cohesion; is a regulation of maintenance of mitotic sister chromatid cohesion
Regulates: positively regulates maintenance of mitotic sister chromatid cohesion
Child terms with annotated genes: positive regulation of maintenance of mitotic sister chromatid cohesion, centromeric (1)
